Lymphoblastoid BTO:0000773 X126.126 HM32.GM12878
Homo sapiens, Enrichr library ProteomicsDB 2020

Set type: proteins with high abundance in a cell line or tissue by mass spectrometry
Resource: https://www.proteomicsdb.org/

Genes (732):
ABCB10, ABCD3, ABCF2, ACAP1, ACBD5, ACOT8, ACOX3, ACSL4, ADAT1, ADO, ADPRS, AFTPH, AGAP3, AGFG2, AHDC1, ALG6, ALMS1, AMPD2, ANAPC10, ANAPC4, ANAPC5, ANKLE2, ANKRD11, ANKRD13A, ANKRD27,
ANKRD28, AP1G2, APIP, ARFGAP2, ARFGEF1, ARHGAP35, ARHGAP39, ARHGAP9, ARID1B, ARIH1, ARMC8, ARNT, ARSB, ASCC3, ASH2L, ATAD1, ATAD3B, ATF3, ATG12, ATP13A1, ATRIP, ATRX, ATXN10, AUP1, AVL9,
BARD1, BAZ1B, BCAR1, BCKDHA, BCL10, BCL2L12, BCL7A, BCOR, BDH1, BLK, BLOC1S1, BLTP3B, BRAP, BRAT1, BRCA1, BRCC3, BRD8, BTAF1, C11orf68, C19orf47, C6orf47, CAMK4, CAMKMT, CARS2, CASP2,
CASZ1, CBFA2T2, CBL, CBLL1, CCAR1, CCDC12, CCDC25, CCDC28B, CCDC86, CCDC88B, CCDC9, CCDC93, CCNDBP1, CCNY, CD19, CD58, CD82, CD99L2, CDC27, CDC40, CDC42SE1, CDC5L, CDC73, CDCA7, CDCA8,
CDT1, CEND1, CEP41, CEP89, CEP97, CHAC2, CHAMP1, CHCHD1, CHD1, CHD2, CHD3, CHDH, CHML, CHMP1B, CHMP2A, CHMP2B, CHMP4A, CIAO1, CIC, CLASP2, CMC1, COG3, COL6A6, COMMD2, COMMD3,
COMMD8, COMTD1, COPB2, COPS3, COPS8, COQ7, CPNE3, CPNE8, CPSF2, CPSF4, CRACR2A, CREBBP, CSPP1, CSTF2T, CTDSPL2, CTNNBL1, CUL1, CUL2, CUL5, CWC22, CYB5R4, CYLD, CYP27A1, D2HGDH, DAGLB,
DCAF6, DCAF8, DCTN3, DCTN5, DDA1, DDHD1, DDX19B, DDX20, DDX28, DDX31, DDX3Y, DENND2D, DENND4A, DENND4C, DGUOK, DHCR7, DHX8, DIDO1, DIP2B, DNAJC1, DNAJC11, DNAJC17, DNAJC21, DNTTIP2, DOCK10,
DOCK11, DPH1, DTL, DTNBP1, DTX3L, DVL2, ECE2, EDC3, EED, EIF4G2, EIF4G3, ELAC2, ELL, ELP2, EMC10, EMC7, EP300, EPC1, EPC2, ERCC3, ERI1, ETFDH, EVI5, EXOSC10, EXOSC9,
FAAP100, FAM111B, FAM120B, FANCD2, FBXO11, FBXO3, FBXO4, FBXO45, FCER1G, FCHSD2, FKBP15, FLAD1, FNDC3A, FOXK2, FRMD8, FRMPD3, FRYL, FUNDC2, FXYD2, GABARAPL2, GABPA, GAS2, GATAD2B, GBP4, GEMIN5,
GFM1, GGA2, GINS1, GIT1, GMIP, GNB3, GNPDA2, GOLGA3, GPR107, GPX7, GRM1, GSPT2, GTF2F1, GTF2IRD1, GYS1, HAT1, HAUS8, HBS1L, HCCS, HECTD1, HERC1, HLA-F, HLTF, HMG20A, HMGCR,
HRNR, HSF1, HSPA4L, HSPBP1, IFIT1, IGHG1, IGHG3, IKZF3, IMPA1, INSR, INTS1, INTS7, IP6K1, IPCEF1, IRAG2, IREB2, ITGB8, ITPR2, JMJD6, JTB, JUND, KAT5, KATNA1, KDM6A, KDSR,
KIF15, KIF18B, KIF21A, KIF2C, KLC1, KLF13, KNTC1, KRAS, KRI1, KRIT1, KXD1, LARP1B, LARP6, LARS1, LAS1L, LATS1, LIMD1, LIPE, LMCD1, LMF2, LMTK2, LRBA, LRCH1, LRCH3, LRRFIP1,
LYAR, LYST, LZTR1, MALSU1, MANBA, MANSC1, MAP2K7, MAP3K4, MAP4K1, MAPK9, MARCHF6, MARK2, MCL1, MCOLN2, MDC1, MED22, MED8, MESD, METTL14, METTL15, METTL2B, METTL5, MIPEP, MIS12, MKI67,
MKRN2, MLYCD, MMGT1, MON1B, MPHOSPH10, MPHOSPH8, MRPL18, MRPL2, MRPL22, MRPL3, MRPL35, MRPL41, MRPS18A, MRPS30, MRPS35, MRPS5, MSH3, MT-CO3, MTF2, MTMR14, MTR, MTRF1, MX2, MYCBP2, MYO19,
MYO9B, MYOC, N4BP1, NCBP2, NCDN, NCKAP1L, NCOA3, NDEL1, NDOR1, NDUFS8, NDUFV1, NEK6, NEK9, NELFA, NELFB, NELFCD, NFX1, NIF3L1, NIPBL, NLE1, NMD3, NMI, NOA1, NOAZFP, NOB1,
NOC3L, NOL12, NOM1, NOMO1, NOP10, NOP14, NOP16, NPAT, NPRL3, NR3C1, NRDC, NSD1, NSD3, NSMCE1, NSUN5, NUF2, NUP153, NUP188, NUP93, NUSAP1, OAS1, ODF2, OFD1, ORC1, OS9,
OSGEPL1, PABPC4, PANK2, PAPOLG, PARN, PARP10, PAX5, PCYT2, PDCD2L, PDS5A, PEF1, PEX11B, PEX14, PEX3, PHACTR4, PHAX, PHF12, PHF21A, PHF6, PHRF1, PI4KA, PIK3AP1, PIK3C2B, PIK3CD, PIK3R1,
PIN4, PIP5K1A, PJA2, PLAA, PLD1, PLEKHM1, PLGRKT, PLRG1, PLXNA2, PML, POLA1, POLI, POLR1A, POLR1B, POLR1G, POLR2A, POU2F1, PPAN, PPIG, PPP1R10, PPP2R1B, PPP2R5A, PPP3CC, PPP4R2, PPP4R3A,
PPP4R3B, PPP5C, PPP6R1, PRADC1, PRDM2, PRKD2, PRMT7, PRRC2A, PSD4, PSMG2, PTPN11, PTPN7, PWP2, QRICH1, R3HDM1, RAB1A, RAB21, RAB2B, RAB9A, RABEP1, RABEP2, RAD18, RAF1, RANBP3, RAPGEF1,
RAPGEF6, RASAL3, RASSF2, RBCK1, RBL2, RBM17, RBM22, RBM26, RBM45, RBM5, RCL1, RECQL, REL, REPS1, REST, RFX5, RGL2, RHBDD2, RIC8A, RING1, RINT1, RIOK3, RLF, RMI1, RNASEH2A,
RNF20, RPL36AL, RPS19BP1, RPS6KB2, RRP12, RSF1, RSPRY1, RSRC2, RTF1, RWDD1, RWDD2B, RXRA, S1PR4, SAMD1, SART1, SBF1, SCAF1, SCAF11, SCAI, SCIMP, SCRIB, SCRN2, SCRN3, SDAD1, SECISBP2L,
SEH1L, SEMA4A, SENP1, SENP6, SEPTIN8, SETD2, SETX, SFT2D3, SGPP1, SH3BP5, SHARPIN, SHPK, SIK2, SIRT7, SLAIN1, SLAMF7, SLBP, SLC12A9, SLC1A3, SLC25A12, SLC25A40, SLC26A6, SLC30A1, SLC30A9, SLC35E1,
SLC4A1AP, SLC6A6, SLC7A6OS, SLX9, SMAD4, SMAP1, SMC2, SMC3, SMC5, SMC6, SMG1, SMG9, SMNDC1, SMYD3, SNW1, SNX1, SNX14, SNX17, SNX29, SON, SP4, SPAG1, SPATA2, SPC25, SPEN,
SPTLC2, SPTY2D1, SREBF2, SRFBP1, SRP19, SRP54, SRRM2, SRSF4, SSBP2, SSBP3, SSBP4, STAG2, STAMBPL1, STAP1, STARD13, STAT2, STAT6, STIM2, STK17A, STK17B, STK4, STT3B, STX8, STXBP3, SUGP2,
SUMF2, SUN2, SURF1, SURF6, SYNE2, SYVN1, TAB1, TACC1, TAX1BP1, TBC1D4, TBC1D5, TBCE, TBCK, TBX3, TCF20, TDP1, TDP2, TEFM, TELO2, TERF1, TEX30, TFAP4, TFEB, TFPT, TGS1,
THAP11, THG1L, THOC3, THUMPD3, TIMM21, TM9SF4, TMED1, TMEM143, TNFRSF8, TNRC18, TNRC6C, TOE1, TOP2B, TOP3A, TOP3B, TOR2A, TPCN1, TPR, TPX2, TRAF4, TRAFD1, TRAPPC10, TRERF1, TRIM26, TRIM56,
TRIP4, TRMT1L, TRNT1, TRPT1, TRPV2, TRRAP, TSEN54, TSLIG3A, TSLIG3B, TSPYL3, TSPYL5, TTC1, TTC21B, TTC7A, TTI2, TUBGCP4, TUBGCP6, TXLNA, TYMS, UBR5, UCHL5, UEVLD, UNC93B1, UPF3B, USF1,
USP16, USP25, USP40, UTP15, VCPIP1, VPS33A, VPS52, VRK1, VRK3, VTA1, WAPL, WDR33, WDR41, WDR43, WDR48, WDR55, WDR59, WDR7, WDR70, WDR76, WDTC1, WEE1, XAB2, XPO4, XPO6,
XRN1, YAF2, YIPF6, YKT6, YTHDF2, ZBTB11, ZBTB2, ZBTB33, ZC2HC1A, ZC3H12D, ZC3H15, ZC3H4, ZC3H7A, ZC3H7B, ZC3HC1, ZCCHC7, ZDHHC5, ZFHX3, ZFR, ZFTRAF1, ZFYVE21, ZFYVE26, ZNF207, ZNF22, ZNF318,
ZNF598, ZNF638, ZNF668, ZNFX1, ZNHIT6, ZWILCH, ZWINT
